# PMC4172469 F7

Organism: Homo sapiens
Source: Enrichr library PFOCR Pathways 2023
Set type: genes read from a pathway figure of a published paper
Resource: https://pfocr.wikipathways.org/

Genes (19):
- BUB3 (BUB3 mitotic checkpoint protein)
- CDC25A (cell division cycle 25A)
- CDC45 (cell division cycle 45)
- CDC7 (cell division cycle 7)
- CDK2 (cyclin dependent kinase 2)
- CDK4 (cyclin dependent kinase 4)
- CDK6 (cyclin dependent kinase 6)
- CDK7 (cyclin dependent kinase 7)
- E2F1 (E2F transcription factor 1)
- E2F4 (E2F transcription factor 4)
- GSK3B (glycogen synthase kinase 3 beta)
- MDM2 (MDM2 proto-oncogene)
- PCNA (proliferating cell nuclear antigen)
- RAD21 (RAD21 cohesin complex component)
- SKP2 (S-phase kinase associated protein 2)
- SMAD2 (SMAD family member 2)
- SMAD3 (SMAD family member 3)
- SMAD4 (SMAD family member 4)
- SMC3 (structural maintenance of chromosomes 3)

Study: PMC4172469
